Organism: Mus musculus
Source: Alliance of Genome Resources curated wild-type expression (part 2 of 2)
Aspect: anatomical structure
Further genes annotated only to more specific terms: 1143

Genes expressed here, continued:
- Hspa4: (TS23, RNA in situ)
- Zdhhc7: (TS23, RNA in situ)
- Ssr1: (TS23, RNA in situ)
- Chd3: (TS23, RNA in situ)
- Hinfp: (TS23, RNA in situ)
- Rnf14 (ring finger protein 14): (TS23, RNA in situ)
- Ets1: (TS23, RNA in situ)
- Phb2: (TS23, RNA in situ)
- Cxcl12: (TS23, RNA in situ)
- Ephb2: (TS23, RNA in situ)
- Ilf3: (TS23, RNA in situ)
- Naip2: (TS23, RNA in situ)
- Parn: (TS23, RNA in situ)
- Sema5a: (TS23, RNA in situ)
- Tbx15: (TS23, RNA in situ)
- Fiz1: (TS23, RNA in situ)
- Foxk2: (TS23, RNA in situ)
- H2-D1: (TS23, RNA in situ)
- Gsx1: (TS23, RNA in situ)
- Ankrd40: (TS23, RNA in situ)
- Gtf2f1: (TS23, RNA in situ)
- Nr2c2: (TS23, RNA in situ)
- Smarcal1: (TS23, RNA in situ)
- Ctsd: (TS23, RNA in situ)
- Hes3: (TS23, RNA in situ)
- Rlim: (TS23, RNA in situ)
- Fcgrt: (TS23, RNA in situ)
- Pja1: (TS23, RNA in situ)
- Plin3: (TS23, RNA in situ)
- Porcn: (TS23, RNA in situ)
- Rnf121: (TS23, RNA in situ)
- Zfp764: (TS23, RNA in situ)
- Rbpj: (TS23, RNA in situ)
- Zfp787: (TS23, RNA in situ)
- Wwtr1: (TS23, RNA in situ)
- Rnf19a: (TS23, RNA in situ)
- Jak1: (TS23, RNA in situ)
- Etv3: (TS23, RNA in situ)
- Hmga1: (TS23, RNA in situ)
- Ncoa1: (TS23, RNA in situ)
- Pou3f4: (TS23, RNA in situ)
- Zbtb40: (TS23, RNA in situ)
- Fzd6: (TS23, RNA in situ)
- Cited2: (TS23, RNA in situ)
- Lpar1: (TS23, RNA in situ)
- Sox14: (TS23, RNA in situ)
- Med4: (TS23, RNA in situ)
- Nr4a3: (TS23, RNA in situ)
- Slit2: (TS23, RNA in situ)
- Sp6: (TS23, RNA in situ)
- Ash2l: (TS23, RNA in situ)
- Ston1: (TS23, RNA in situ)
- Ninj1: (TS23, RNA in situ)
- Fgfr1: (TS23, RNA in situ)
- Tfe3: (TS23, RNA in situ)
- Anp32a: (TS23, RNA in situ)
- Dlx2: (TS23, RNA in situ)
- Zfp712 (zinc finger protein 712): (TS23, RNA in situ)
- Zfp688: (TS23, RNA in situ)
- E2f3: (TS23, RNA in situ)
- Creb1: (TS23, RNA in situ)
- Pole4 (polymerase (DNA-directed), epsilon 4 (p12 subunit)): (TS23, RNA in situ)
- Klf3: (TS23, RNA in situ)
- Brap: (TS23, RNA in situ)
- Med27 (mediator complex subunit 27): (TS23, RNA in situ)
- Zbtb35: (TS23, RNA in situ)
- Ferd3l (Fer3 like bHLH transcription factor): (TS23, RNA in situ)
- Mid1: (TS23, RNA in situ)
- Pou3f3: (TS23, RNA in situ)
- Trim12c: (TS23, RNA in situ)
- Mycn: (TS23, RNA in situ)
- Trim13: (TS23, RNA in situ)
- Gabrd: (TS23, RNA in situ)
- Cse1l: (TS23, RNA in situ)
- Kdelr1 (KDEL (Lys-Asp-Glu-Leu) endoplasmic reticulum protein retention receptor 1): (TS23, RNA in situ)
- Meox2: (TS23, RNA in situ)
- Dhcr7: (TS23, RNA in situ)
- Prdm5: (TS23, RNA in situ)
- Dvl3: (TS23, RNA in situ)
- Ing1: (TS23, RNA in situ)
- Rab3ip: (TS23, RNA in situ)
- Taf11: (TS23, RNA in situ)
- Tnfsf11: (TS23, RNA in situ)
- Sema6a: (TS23, RNA in situ)
- Pbx1: (TS23, RNA in situ)
- Ebf2: (TS23, RNA in situ)
- Baz1a (bromodomain adjacent to zinc finger domain 1A): (TS23, RNA in situ)
- Ibtk: (TS23, RNA in situ)
- Tcf20 (transcription factor 20): (TS23, RNA in situ)
- Lcor (ligand dependent nuclear receptor corepressor): (TS23, RNA in situ)
- Smarcc1 (SWI/SNF related BAF chromatin remodeling complex subunit C1): (TS23, RNA in situ)
- Klhl42: (TS23, RNA in situ)
- Rnf114: (TS23, RNA in situ)
- Alk: (TS23, RNA in situ)
- Pglyrp1: (TS23, RNA in situ)
- Cop1: (TS23, RNA in situ)
- Tcf21: (TS23, RNA in situ)
- Uhrf1: (TS23, RNA in situ)
- Hmx1: (TS23, RNA in situ)
- Snw1: (TS23, RNA in situ)
- Cacybp: (TS23, RNA in situ)
- Trim16: (TS23, RNA in situ)
- Zfp629: (TS23, RNA in situ)
- Wiz: (TS23, RNA in situ)
- Zfp36l1: (TS23, RNA in situ)
- Foxd2: (TS23, RNA in situ)
- Uncx: (TS23, RNA in situ)
- Atxn1: (TS23, RNA in situ)
- Map4k2: (TS23, RNA in situ)
- Zhx3: (TS23, RNA in situ)
- Apc: (TS23, RNA in situ)
- Baz2b (bromodomain adjacent to zinc finger domain, 2B): (TS23, RNA in situ)
- Taf4b: (TS23, RNA in situ)
- Acadm: (TS23, RNA in situ)
- Atf1: (TS23, RNA in situ)
- Grb2: (TS23, RNA in situ)
- Zfp677: (TS23, RNA in situ)
- Tgfb2: (TS23, RNA in situ)
- Vps26b (VPS26 retromer complex component B): (TS23, RNA in situ)
- Numb: (TS23, RNA in situ)
- Smo: (TS23, RNA in situ)
- Zyx: (TS23, RNA in situ)
- Tns2: (TS23, RNA in situ)
- Egr3: (TS23, RNA in situ)
- Traf4: (TS23, RNA in situ)
- Fblim1: (TS23, RNA in situ)
- Cpsf4: (TS23, RNA in situ)
- Axl: (TS23, RNA in situ)
- Gtf3c1: (TS23, RNA in situ)
- Trim26: (TS23, RNA in situ)
- Tbx20: (TS23, RNA in situ)
- Zfx: (TS23, RNA in situ)
- Gli2: (TS23, RNA in situ)
- Obox4: (TS23, RNA in situ)
- Arnt2: (TS23, RNA in situ)
- Hes6: (TS23, RNA in situ)
- Cxxc1: (TS23, RNA in situ)
- Zfp446: (TS23, RNA in situ)
- Mta1: (TS23, RNA in situ)
- Atf2: (TS23, RNA in situ)
- Limd1: (TS23, RNA in situ)
- Zeb1: (TS23, RNA in situ)
- Daam2: (TS23, RNA in situ)
- Adgrb1: (TS23, RNA in situ)
- Pdlim3: (TS23, RNA in situ)
- Srebf2 (sterol regulatory element binding factor 2): (TS23, RNA in situ)
- Snai1: (TS23, RNA in situ)
- Pdlim4: (TS23, RNA in situ)
- Rnf6: (TS23, RNA in situ)
- Foxn3: (TS23, RNA in situ)
- Tardbp: (TS23, RNA in situ)
- Trim45: (TS23, RNA in situ)
- Usf2: (TS23, RNA in situ)
- Brd4: (TS23, RNA in situ)
- Cpq: (TS23, RNA in situ)
- Zbtb25: (TS23, RNA in situ)
- Pax6: (TS23, RNA in situ)
- Map3k4: (TS23, RNA in situ)
- Gli3: (TS23, RNA in situ)
- Nr4a2: (TS23, RNA in situ)
- Map4k3: (TS23, RNA in situ)
- Zfp84 (zinc finger protein 84): (TS23, RNA in situ)
- Ccl4: (TS23, RNA in situ)
- Morf4l2: (TS23, RNA in situ)
- Nptxr: (TS23, RNA in situ)
- Zfp820: (TS23, RNA in situ)
- Jade2: (TS23, RNA in situ)
- Ikbkb: (TS23, RNA in situ)
- Zfp275: (TS23, RNA in situ)
- Raf1: (TS23, RNA in situ)
- Aebp2: (TS23, RNA in situ)
- Wnt16: (TS23, RNA in situ)
- Nr2f6 (nuclear receptor subfamily 2, group F, member 6): (TS23, RNA in situ)
- Id3: (TS23, RNA in situ)
- Bptf: (TS23, RNA in situ)
- Csnk1d: (TS23, RNA in situ)
- Zfp655: (TS23, RNA in situ)
- Ctnnbip1: (TS23, RNA in situ)
- Dcun1d3: (TS23, RNA in situ)
- Rai1: (TS23, RNA in situ)
- Mdk: (TS23, RNA in situ)
- Pole3: (TS23, RNA in situ)
- Pax8: (TS23, RNA in situ)
- Wnt5b: (TS23, RNA in situ)
- Cbl: (TS23, RNA in situ)
- Stat5b: (TS23, RNA in situ)
- Cdon: (TS23, RNA in situ)
- Ift54: (TS23, RNA in situ)
- Gnb5: (TS23, RNA in situ)
- Rhox4b (reproductive homeobox 4B): (TS23, RNA in situ)
- Trim44: (TS23, RNA in situ)
- Zfp3: (TS23, RNA in situ)
- Rcor2: (TS23, RNA in situ)
- Rapgef1 (Rap guanine nucleotide exchange factor (GEF) 1): (TS23, RNA in situ)
- Cnn3 (calponin 3, acidic): (TS23, RNA in situ)
- Sox9: (TS23, RNA in situ)
- Tcf7l1: (TS23, RNA in situ)
- Zkscan8 (zinc finger with KRAB and SCAN domains 8): (TS23, RNA in situ)
- Mrpl24: (TS23, RNA in situ)
- Hnrnpm: (TS23, RNA in situ)
- Brpf1: (TS23, RNA in situ)
- Hmgb2: (TS23, RNA in situ)
- Rxra (retinoid X receptor alpha): (TS23, RNA in situ)
- Emx2: (TS23, RNA in situ)
- Zfp146: (TS23, RNA in situ)
- Meis3: (TS23, RNA in situ)
- Ppp2cb: (TS23, RNA in situ)
- Prkcb: (TS23, RNA in situ)
- Zfhx2: (TS23, RNA in situ)
- Zfp9: (TS23, RNA in situ)
- Smarca2: (TS23, RNA in situ)
- Dpf1: (TS23, RNA in situ)
- Ajuba: (TS23, RNA in situ)
- Zfp212 (Zinc finger protein 212): (TS23, RNA in situ)
- Fli1: (TS23, RNA in situ)
- Rere: (TS23, RNA in situ)
- Cdc42ep2: (TS23, RNA in situ)
- Vangl2: (TS23, RNA in situ)
- Anapc11: (TS23, RNA in situ)
- Zfp410: (TS23, RNA in situ)
- Lmo4: (TS23, RNA in situ)
- Hivep1: (TS23, RNA in situ)
- Dnph1: (TS23, RNA in situ)
- Mnt (max binding protein): (TS23, RNA in situ)
- Zfp319: (TS23, RNA in situ)
- Mettl3: (TS23, RNA in situ)
- Sap18: (TS23, RNA in situ)
- Zfp592: (TS23, RNA in situ)
- Erbb2: (TS23, RNA in situ)
- Rxfp2: (TS22, RT-PCR) PMID:31748609
- Trerf1: (TS23, RNA in situ)
- Wnt4: (TS23, RNA in situ)
- Zfp11: (TS23, RNA in situ)
- Zfp277: (TS23, RNA in situ)
- Ptf1a: (TS23, RNA in situ)
- Hoxa6: (TS23, RNA in situ)
- Sap30bp: (TS23, RNA in situ)
- A630001G21Rik: (TS23, RNA in situ)
- Hmgb3: (TS23, RNA in situ)
- Pgr: (TS23, RNA in situ)
- Zfp282: (TS23, RNA in situ)
- Celsr2: (TS23, RNA in situ)
- Zfp692: (TS23, RNA in situ)
- Ppp1r14b: (TS23, RNA in situ)
- Plekhf2: (TS23, RNA in situ)
- Pcgf1: (TS23, RNA in situ)
- Id4: (TS23, RNA in situ)
- Ncoa4: (TS23, RNA in situ)
- Stbd1: (TS23, RNA in situ)
- Zfp612: (TS23, RNA in situ)
- Ldb1: (TS23, RNA in situ)
- Atp6v0e2 (ATPase, H+ transporting, lysosomal V0 subunit E2): (TS23, RNA in situ)
- Zfp583: (TS23, RNA in situ)
- Cttn: (TS23, RNA in situ)
- Zfp91: (TS23, RNA in situ)
- Hand2: (TS23, RNA in situ)
- Rnf32: (TS23, RNA in situ)
- Egr4: (TS23, RNA in situ)
- Zfp322a: (TS23, RNA in situ)
- Ogfrl1: (TS23, RNA in situ)
- Foxo3: (TS23, RNA in situ)
- Ubp1: (TS23, RNA in situ)
- Rhox9: (TS23, RNA in situ)
- Ptprd: (TS23, RNA in situ)
- Zfpm1: (TS23, RNA in situ)
- D17H6S56E-5: (TS23, RNA in situ)
- Zfp661: (TS23, RNA in situ)
- Nid2: (TS23, RNA in situ)
- Gata2: (TS23, RNA in situ)
- Zfp879: (TS23, RNA in situ)
- Trpm5 (transient receptor potential cation channel, subfamily M, member 5): (TS23, RNA in situ)
- Zfp689: (TS23, RNA in situ)
- Irx5: (TS23, RNA in situ)
- Bmp1: (TS23, RNA in situ)
- Rxrg: (TS23, RNA in situ)
- Klf6 (Kruppel-like transcription factor 6): (TS23, RNA in situ)
- Rfc1: (TS23, RNA in situ)
- Bcl11a (BCL11 transcription factor A): (TS23, RNA in situ)
- Sema3c: (TS23, RNA in situ)
- Prdx5 (peroxiredoxin 5): (TS23, RNA in situ)
- Myo5b: (TS23, RNA in situ)
- Mxd3: (TS23, RNA in situ)
- S1pr2: (TS23, RNA in situ)
- Epha3: (TS23, RNA in situ)
- Cnot7: (TS23, RNA in situ)
- Tomm22: (TS23, RNA in situ)
- Rnf128: (TS23, RNA in situ)
- Dtx3l: (TS23, RNA in situ)
- Plxna2: (TS23, RNA in situ)
- Chrnb2: (TS23, RNA in situ)
- Tgif1: (TS23, RNA in situ)
- Tbx6: (TS23, RNA in situ)
- Per1: (TS23, RNA in situ)
- Man1a2: (TS23, RNA in situ)
- Rtn3: (TS23, RNA in situ)
- Zbtb4: (TS23, RNA in situ)
- Tfcp2: (TS23, RNA in situ)
- Tab1: (TS23, RNA in situ)
- Atoh7: (TS23, RNA in situ)
- Ing2: (TS23, RNA in situ)
- Ing3 (inhibitor of growth family, member 3): (TS23, RNA in situ)
- Thrap3 (thyroid hormone receptor associated protein 3): (TS23, RNA in situ)
- Tcf25: (TS23, RNA in situ)
- Lrpap1: (TS23, RNA in situ)
- Epas1 (endothelial PAS domain protein 1): (TS23, RNA in situ)
- Med23 (mediator complex subunit 23): (TS23, RNA in situ)
- Cacng7: (TS23, RNA in situ)
- Nr2f2: (TS23, RNA in situ)
- Arid1a: (TS23, RNA in situ)
- Chd4: (TS23, RNA in situ)
- Nr3c2 (nuclear receptor subfamily 3, group C, member 2): (TS23, RNA in situ)
- Cand1: (TS23, RNA in situ)
- Stmn1: (TS23, RNA in situ)
- Lmo1 (LIM domain only 1): (TS23, RNA in situ)
- Zfp346: (TS23, RNA in situ)
- Hoxd11: (TS23, RNA in situ)
- Zfp57 (zinc finger protein 57): (TS23, RNA in situ)
- Sema5b: (TS23, RNA in situ)
- Cdx4: (TS23, RNA in situ)
- Pygo1: (TS23, RNA in situ)
- Atoh1: (TS23, RNA in situ)
- Mapk8ip3 (mitogen-activated protein kinase 8 interacting protein 3): (TS23, RNA in situ)
- Zfyve9: (TS23, RNA in situ)
- Rnf44: (TS23, RNA in situ)
- Phf10: (TS23, RNA in situ)
- Zc3h3: (TS23, RNA in situ)
- Foxj3: (TS23, RNA in situ)
- Gtf2e1: (TS23, RNA in situ)
- Id1: (TS23, RNA in situ)
- Cdc42: (TS23, RNA in situ)
- Grm7: (TS23, RNA in situ)
- Rnf145 (ring finger protein 145): (TS23, RNA in situ)
- Tsc22d1: (TS23, RNA in situ)
- Elp5: (TS23, RNA in situ)
- Trim14: (TS23, RNA in situ)
- Tiam2 (T cell lymphoma invasion and metastasis 2): (TS23, RNA in situ)
- Mapk1: (TS23, RNA in situ)
- H2-DMa: (TS23, RNA in situ)
- Zfp473: (TS23, RNA in situ)
- Ccn4: (TS23, RNA in situ)
- Zfp219: (TS23, RNA in situ)
- Zfp318: (TS23, RNA in situ)
- Wt1: (TS23, RNA in situ)
- Tst: (TS23, RNA in situ)
- Pias2: (TS23, RNA in situ)
- Eif2b2: (TS23, RNA in situ)
- Rbak: (TS23, RNA in situ)
- Ntn3: (TS23, RNA in situ)
- Zik1: (TS23, RNA in situ)
- Nsmaf: (TS23, RNA in situ)
- Etv2: (TS23, RNA in situ)
- Ngfr: (TS23, RNA in situ)
- Mtdh: (TS23, RNA in situ)
- Asf1a: (TS23, RNA in situ)
- Snai2: (TS23, RNA in situ)
- Ikbkg: (TS23, RNA in situ)
- Ctsh: (TS23, RNA in situ)
- Zfy1: (TS23, RNA in situ)
- Gfra1: (TS23, RNA in situ)
- Srpra: (TS23, RNA in situ)
- Ndrg2: (TS23, RNA in situ)
- Zfp106: (TS23, RNA in situ)
- Erg: (TS23, RNA in situ)
- Thap3: (TS23, RNA in situ)
- Dcp1a: (TS23, RNA in situ)
- Thap1: (TS23, RNA in situ)
- Zeb2: (TS23, RNA in situ)
- Sub1: (TS23, RNA in situ)
- Hoxb4: (TS23, RNA in situ)
- Upk1b: (TS23, RNA in situ)
- Plcb2: (TS23, RNA in situ)
- Neurod1: (TS23, RNA in situ)
- Arid5b: (TS23, RNA in situ)
- Rnf43: (TS23, RNA in situ)
- Zfp334: (TS23, RNA in situ)
- Atf7: (TS23, RNA in situ)
- Zfp777: (TS23, RNA in situ)
- Zfp580: (TS23, RNA in situ)
- Nr1h2: (TS23, RNA in situ)
- Twist2: (TS23, RNA in situ)
- Zfp426 (zinc finger protein 426): (TS23, RNA in situ)
- Pik3r1: (TS23, RNA in situ)
- Ar: (TS23, RNA in situ)
- Rreb1: (TS23, RNA in situ)
- Tshz1: (TS23, RNA in situ)
- Stat3: (TS23, RNA in situ)
- Itpr1: (TS23, RNA in situ)
- Gatad2b: (TS23, RNA in situ)
- Rabgef1: (TS23, RNA in situ)
- Nr3c1: (TS23, RNA in situ)
- Glis1: (TS23, RNA in situ)
- Smurf2: (TS23, RNA in situ)
- Trim3: (TS23, RNA in situ)
- Zfp385a: (TS23, RNA in situ)
- Dtx4: (TS23, RNA in situ)
- Fosl2: (TS23, RNA in situ)
- Bcl11b: (TS23, RNA in situ)
- Pias3: (TS23, RNA in situ)
- Nherf1: (TS23, RNA in situ)
- Trem2: (TS23, RNA in situ)
- Phf12: (TS23, RNA in situ)
- Sdcbp: (TS23, RNA in situ)
- Grin2c: (TS23, RNA in situ)
- Alx1: (TS23, RNA in situ)
- Ca2: (TS23, RNA in situ)
- Trim2: (TS23, RNA in situ)
- Cnot8: (TS23, RNA in situ)
- Vegfa: (TS23, RNA in situ)
- Pbx2: (TS23, RNA in situ)
- Snapc5 (small nuclear RNA activating complex, polypeptide 5): (TS23, RNA in situ)
- Ing5: (TS23, RNA in situ)
- Zfp324: (TS23, RNA in situ)
- Zfand4: (TS23, RNA in situ)
- Hbp1: (TS23, RNA in situ)
- Rnf8: (TS23, RNA in situ)
- Zfp768: (TS23, RNA in situ)
- Zim1: (TS23, RNA in situ)
- Ctdsp1: (TS23, RNA in situ)
- Tbx4: (TS23, RNA in situ)
- Rfx3: (TS23, RNA in situ)
- Limk1 (LIM domain kinase 1): (TS23, RNA in situ)
- Ppard: (TS23, RNA in situ)
- Tead3: (TS23, RNA in situ)
- Lamtor3: (TS23, RNA in situ)
- Taf9 (TATA-box binding protein associated factor 9): (TS23, RNA in situ)
- Zkscan6: (TS23, RNA in situ)
- Atoh8: (TS23, RNA in situ)
- Wdfy2: (TS23, RNA in situ)
- Ephb4: (TS23, RNA in situ)
- Phf19 (PHD finger protein 19): (TS23, RNA in situ)
- Prrx1: (TS23, RNA in situ)
- Suv39h1: (TS23, RNA in situ)
- Hmg20a: (TS23, RNA in situ)
- Asz1 (ankyrin repeat, SAM and basic leucine zipper domain containing 1): (TS23, RNA in situ)
- Nr2c1: (TS23, RNA in situ)
- Patz1: (TS23, RNA in situ)
- Hoxa7 (homeobox A7): (TS23, RNA in situ)
- Sdc4: (TS23, RNA in situ)
- Gtf2i: (TS23, RNA in situ)
- Tgif2lx1: (TS23, RNA in situ)
- Foxj2: (TS23, RNA in situ)
- Kdm4b: (TS23, RNA in situ)
- Trp53 (transformation related protein 53): (TS23, RNA in situ)
- Zfp202: (TS23, RNA in situ)
- Meis1: (TS23, RNA in situ)
- Abhd4: (TS23, RNA in situ)
- Yeats4: (TS23, RNA in situ)
- Myc: (TS23, RNA in situ)
- Epor: (TS23, RNA in situ)
- Ppp3ca: (TS23, RNA in situ)
- Peg3: (TS23, RNA in situ)
- Tbx3: (TS23, RNA in situ)
- Arid3a: (TS23, RNA in situ)
- Zfp472: (TS23, RNA in situ)
- Hmga2: (TS23, RNA in situ)
- Myog: (TS23, RNA in situ)
- Zfp398: (TS23, RNA in situ)
- Nr4a1 (nuclear receptor subfamily 4, group A, member 1): (TS23, RNA in situ)
- Smad2: (TS23, RNA in situ)
- Supt5: (TS23, RNA in situ)
- Mtf2: (TS23, RNA in situ)
- Hivep3: (TS23, RNA in situ)
- Lrp4: (TS23, RNA in situ)
- Mex3c: (TS23, RNA in situ)
- Kdm5b: (TS23, RNA in situ)
- Clip3: (TS23, RNA in situ)
- Zbtb24: (TS23, RNA in situ)
- Pgrmc1: (TS23, RNA in situ)
- Ahr: (TS23, RNA in situ)
- Macroh2a2: (TS23, RNA in situ)
- Spred2: (TS23, RNA in situ)
- Nfatc2: (TS23, RNA in situ)
- Zscan2: (TS23, RNA in situ)
- Robo1: (TS23, RNA in situ)
- Zfp563: (TS23, RNA in situ)
- Tut7: (TS23, RNA in situ)
- Nab2: (TS23, RNA in situ)
- Zfp825: (TS23, RNA in situ)
- Tle3: (TS23, RNA in situ)
- Ppp2r1a: (TS23, RNA in situ)
- Junb: (TS23, RNA in situ)
- Rnf180: (TS23, RNA in situ)
- Rhox13: (TS23, RNA in situ)
- Mapk6: (TS23, RNA in situ)
- Rbx1: (TS23, RNA in situ)
- Tnfrsf12a: (TS23, RNA in situ)
- Birc2: (TS23, RNA in situ)
- Pex2: (TS23, RNA in situ)
- Arcn1: (TS23, RNA in situ)
- Cblc (Cbl proto-oncogene c): (TS23, RNA in situ)
- Zfp180: (TS23, RNA in situ)
- Jund: (TS23, RNA in situ)
- Zbtb49: (TS23, RNA in situ)
- Capn15 (calpain 15): (TS23, RNA in situ)
- Zic2: (TS23, RNA in situ)
- Pxn: (TS23, RNA in situ)
- Tceal8: (TS23, RNA in situ)
- Six6: (TS23, RNA in situ)
- Stab1: (TS23, RNA in situ)
- Zfp607b: (TS23, RNA in situ)
- Taf7: (TS23, RNA in situ)
- Arnt: (TS23, RNA in situ)
- Trip12 (thyroid hormone receptor interactor 12): (TS23, RNA in situ)
- Rnf167 (ring finger protein 167): (TS23, RNA in situ)
- Ankfy1 (ankyrin repeat and FYVE domain containing 1): (TS23, RNA in situ)
- Zfp628: (TS23, RNA in situ)
- Hoxd3 (homeobox D3): (TS23, RNA in situ)
- Tbc1d2b: (TS23, RNA in situ)
- Nfic: (TS23, RNA in situ)
- Tfeb: (TS23, RNA in situ)
- Neurod4: (TS23, RNA in situ)
- Pias1: (TS23, RNA in situ)
- Noazfp: (TS23, RNA in situ)
- Dpf2: (TS23, RNA in situ)
- Cr1l: (TS23, RNA in situ)
- Jun (Jun proto-oncogene, AP-1 transcription factor subunit): (TS23, RNA in situ)
- Evx2: (TS23, RNA in situ)
- Zfp513: (TS23, RNA in situ)
- Zfp397: (TS23, RNA in situ)
- Sox12: (TS23, RNA in situ)
- Nif3l1: (TS23, RNA in situ)
- Ovol2: (TS23, RNA in situ)

Structure: male associated reproductive structure
Identifier: EMAPA:28533
Parent terms: part of male reproductive system
Child terms with annotated genes: genital tubercle of male (311); mesorchium (10); ductus deferens (967); gubernaculum of male (8)
